Cell type: Central nervous system stem cell, Fetal brain
Species: Homo sapiens
Database: CellMarker 2.0
Cell Ontology: CL:0000034
Papers: Engraftment of sorted/expanded human central nervous system stem cells from fetal brain. Journal of neuroscience research 2002 (PMID 12205691)
Tissue: Fetal brain
Condition: normal

Marker genes (4):
- PROM1 (prominin 1): reported as CD133; experiment (PMID 12205691)
- PTPRC (protein tyrosine phosphatase receptor type C): reported as CD45; experiment (PMID 12205691)
- CD34 (CD34 molecule): experiment (PMID 12205691)
- CD24 (CD24 molecule): experiment (PMID 12205691)
